Gene list: CDK1
Species: Homo sapiens
Database: Harmonizome dataset PhosphoSitePlus Substrates of Kinases
Description: cyclin-dependent kinase 1. The protein encoded by this gene is a member of the Ser/Thr protein kinase family. This protein is a catalytic subunit of the highly conserved protein kinase complex known as M-phase promoting factor (MPF), which is essential for G1/S and G2/M phase transitions of eukaryotic cell cycle. Mitotic cyclins stably associate with this protein and function as regulatory subunits. The kinase activity of this protein is controlled by cyclin accumulation and destruction through the cell cycle. The phosphorylation and dephosphorylation of this protein also play important regulatory roles in cell cycle control. Alternatively spliced transcript variants encoding different isoforms have been found for this gene. [provided by RefSeq, Mar 2009] (NCBI Entrez Gene Database, 983)
Link: http://www.ncbi.nlm.nih.gov/gene/983
Set type: kinase
Association: substrate-kinase associations from low-throughput or high-throughput phosphoproteomics data
Measurement: association by data aggregation

Genes (255):
AAK1, ABI1, ABL1, ADD1, AHNAK, AKAP12, AMPH, ANAPC1, ANAPC4, APLP2, APP, AR, BAD, BARD1, BCL2, BCL2L11, BIRC5, BLM, BORA, BRCA1, BUB1, BUB1B, CANX, CARHSP1, CASP8,
CASP9, CCNB1, CDC16, CDC23, CDC25A, CDC25B, CDC25C, CDC27, CDC7, CDCA5, CDK7, CEBPA, CENPA, CEP55, CHEK1, CKAP2, CLASP2, CREB1, CREM, CSNK2A1, CSNK2B, CTTN, CUEDC2, CUX1, DCTN1,
DCTN6, DDX3X, DIAPH1, DLG1, DLGAP5, DNM1L, DNM2, DNMT1, DTL, DUT, E2F1, ECT2, EEF1D, EEF2K, EFHD2, EGFR, EIF4EBP1, EIF4G1, ELAVL1, EPB41, EPN1, ERCC6L, ESPL1, EZH2, FANCG,
FEN1, FLNA, FOXK2, FOXM1, FOXO1, GAPVD1, GATA2, GIGYF2, GMPS, H1-4, HASPIN, HIF1A, HMGA1, HMGA2, HMGCS1, HMGN5, HNRNPK, IL16, INCENP, ING1, IREB2, IRS2, ITPR1, KAT5, KAT7,
KIF11, KIF20B, KIF22, KIF2C, KMT2E, KMT5A, KRT8, LATS1, LBR, LDHA, LIG1, LIG3, LMNA, LMNB1, MAP2K1, MAP4, MAP7, MAPK6, MAPT, MCL1, MCM3, MCM4, MCM7, MCTS1, MDM4,
MEF2C, MKI67, MPLKIP, MYOD1, NAGK, NCAPG, NCOA3, NDEL1, NEDD1, NHERF1, NIFK, NINL, NME1, NME2, NOLC1, NPM1, NSFL1C, NUCKS1, NUCLEOLIN, NUMA1, NUP50, NUP98, NUSAP1, ODF2, OGFR,
ORC6, PAICS, PAK1, PALLD, PBK, PDIA3, PDS5B, PHF8, PI4KB, PIK3C2A, PIK3C3, PIP5K1C, PITPNM1, PKN2, PML, POLR1G, POLR2A, PPP1CA, PPP1R1A, PRC1, PRDX1, PTPN1, PTPN2, PTTG2, PYCR2,
RAB11FIP3, RAB4A, RAB5B, RAD9A, RANBP2, RANGAP1, RARA, RB1, RCC1, REPS2, RFC1, RGCC, RGPD3, RGPD4, RGPD6, RGPD8, RPA2, RPS3, RPS6KB1, RPTOR, RRM2, RUNX1, RUNX2, SAMHD1, SCML2,
SGO1, SIRT1, SIRT2, SLBP, SOD2, SP1, SQSTM1, SRC, SREBF1, SRRM2, SSR1, STIM1, STIP1, STMN1, SUPT5H, SYN3, TCOF1, TERF1, TEX14, TFPT, TK1, TMPO, TOP1, TOP2A, TOP2B,
TP53, TP53BP1, TP73, TPP1, TPR, TPX2, TSC1, TUBB, U2AF2, UBA1, UBAP2L, UBE2A, UBE2I, UBXN2B, UGDH, UHRF1, UIMC1, UNG, USP1, USP14, USP16, VCPIP1, VIM, WEE1, WWC1,
XPO1, YAP1, ZC3H11A, ZC3HC1, ZMYM3
